Respirovirus bovis: curated Gene Ontology annotations
Source: UniProt-GOA
Evidence codes: IPI physical interaction; ISS sequence or structural similarity

symbiont-mediated suppression of host JAK-STAT cascade via inhibition of STAT1 activity (biological process, GO:0039563)
- P/V/C (Protein C): involved in, ISS

exo-alpha-sialidase activity (molecular function, GO:0004308)
- HN (Hemagglutinin-neuraminidase): enables, ISS

protein binding (molecular function, GO:0005515)
- P/V/C: enables, IPI with UniProtKB:Q60680 PMID:24269682
